GO term: regulation of non-canonical Wnt signaling pathway
Species: Macaca mulatta
Database: Gene Ontology annotations
Description: Any process that modulates the frequency, rate or extent of non-canonical Wnt signaling pathway.
Identifier: GO:2000050
Synonyms: regulation of beta-catenin-independent Wnt receptor signaling pathway; regulation of non-canonical Wnt receptor signaling pathway; regulation of non-canonical Wnt receptor signalling pathway; regulation of non-canonical Wnt-activated signaling pathway
Parent terms: is a regulation of Wnt signaling pathway
Regulates: regulates non-canonical Wnt signaling pathway
Child terms with annotated genes: negative regulation of non-canonical Wnt signaling pathway (4); positive regulation of non-canonical Wnt signaling pathway (7); regulation of Wnt signaling pathway, planar cell polarity pathway (6)
Aspect: biological process
Evidence codes: IBA biological aspect of ancestor; IEA electronic annotation

Genes annotated directly (3):
- DAAM2 (dishevelled associated activator of morphogenesis 2): involved in, IEA; IBA
- GPC3 (glypican 3): involved in, IEA
- ZNRF3 (zinc and ring finger 3): involved in, IEA

Further genes annotated to more specific terms (12):
- WNT5A (Wnt family member 5A)
- DACT1 (dishevelled binding antagonist of beta catenin 1)
- SFRP5 (secreted frizzled related protein 5)
- NPHP3 (nephrocystin 3)
- NKD1 (NKD inhibitor of WNT signaling pathway 1)
- RSPO3 (R-spondin 3)
- SFRP4 (secreted frizzled related protein 4)
- RNF213 (ring finger protein 213)
- SFRP1 (secreted frizzled related protein 1)
- PLEKHA4 (pleckstrin homology domain containing A4)
- DAB2 (DAB adaptor protein 2)
- CSNK1E (casein kinase 1 epsilon)
